Gene list: downslanted palpebral fissures
Species: Homo sapiens
Database: Harmonizome dataset HPO Gene-Disease Associations
Description: The palpebral fissure inclination is more than two standard deviations below the mean. (Human Phenotype Ontology, HP_0000494)
Link: http://compbio.charite.de/hpoweb/showterm?id=HP:0000494
Set type: phenotype
Association: gene-phenotype associations by mapping disease genes to disease phenotypes
Measurement: association by data aggregation

Genes (188):
PTCH1 ATP7A POLR1C TTC8 TNNI2 TBX1 NELFA PYCR1 DSE SMOC1 ESCO2 SZT2 RNU4ATAC STAC3 TWIST2 FGFR1 GP1BB KPTN CHST14 DYNC1H1 A2ML1 FAM20C RAI1 PHOX2B PIK3CA
RECQL4 RPS19 MYH3 TGFB2 RIN2 FBN1 HRAS FOXG1 B3GAT3 KAT6B SLC39A13 WNT5A CCDC22 MPST SEMA5A MED12 NSD2 EZH2 BBS5 SPRED1 SC5D CREBBP COL11A1 RAB3GAP2 SMARCA2
EBP BBS9 COLEC11 KMT2A UMPS SATB2 CEP152 GSC EFNB1 CEP57 BBS10 BBIP1 SOS1 BBS12 EFEMP2 IFT27 BBS7 KCNE5 RET LRP4 NRAS COMT SKIC3 MGAT2 BDNF
ATP6V0A2 ADNP RBBP8 ASCL1 LZTFL1 CPAP ATRIP KIF11 CHRNA7 IGBP1 C12orf57 BUB1B DPM1 NECTIN1 FGD1 LETM1 NAA10 AHDC1 WDPCP CHRNG RNF135 PAX3 VPS13B GPC3 BBS4
GPC4 ACSL4 MKS1 TMEM237 KIFBP RPS6KA3 ABAT CEP290 FGF3 ARL6 SDCCAG8 ZBTB20 MCPH1 NSD1 ARID1B BUB3 PCNT TMCO1 MAP2K1 BBS2 CHD7 CTNND2 FBXL4 ASPH POLR1D
NFIX NPHP1 ADAMTS2 FGFR3 YWHAE SF3B4 SKI TFAP2B MVK DHCR7 HIRA GDNF SNAP29 MAN1B1 KIF7 PAFAH1B1 DHODH RIT1 ACTB SULF1 PRRX1 ACTG1 MAP2K2 KRAS HBA2
AMMECR1 AKT1 EFTUD2 OFD1 SLC2A10 TPM2 TCOF1 WASHC5 PTEN FGF10 DHCR24 SEMA3E FGFR2 SLCO5A1 LRP2 NF1 GLI3 SH3PXD2B COL11A2 ZEB2 EDN3 BBS1 PTPN11 BUB1 RAF1
ROR2 ARVCF HBA1 TRIM32 AP4E1 ATR FLNA NOTCH2 MKKS BRAF TNNT3 UFD1 BMP2
